GO term: tetrahydrofolate biosynthetic process
Species: Saccharomyces cerevisiae S288C
Database: Gene Ontology annotations
Description: The chemical reactions and pathways resulting in the formation of tetrahydrofolate, 5,6,7,8-tetrahydrofolic acid, a folate derivative bearing additional hydrogens on the pterin group.
Identifier: GO:0046654
Synonyms: tetrahydrofolate anabolism; tetrahydrofolate biosynthesis; tetrahydrofolate formation; tetrahydrofolate synthesis
Parent terms: is a folic acid-containing compound biosynthetic process; is a tetrahydrofolate metabolic process
Child terms with annotated genes: tetrahydrofolate interconversion (15)
Aspect: biological process
Evidence codes: IBA biological aspect of ancestor; IEA electronic annotation; IMP mutant phenotype; RCA reviewed computational analysis

Genes annotated directly (6):
- ABZ2 (aminodeoxychorismate lyase ABZ2): involved in, IEA
- FOL3 (dihydrofolate synthase): involved in, RCA
- FOL1 (trifunctional dihydropteroate synthetase/dihydrohydroxymethylpterin pyrophosphokinase/dihydroneopterin aldolase FOL1): involved in, IMP PMID:11731153; IMP PMID:15169867; IEA; IBA; 1 more
- DFR1 (dihydrofolate reductase): involved in, IMP PMID:1427091; IEA; IBA; RCA
- FOL2 (GTP cyclohydrolase I): involved in, IEA
- ABZ1 (4-amino-4-deoxychorismate synthase): involved in, IEA

Further genes annotated to more specific terms (9):
ADE3 CDC21 FAU1 MET12 MET13 MIS1 MTD1 SHM1 SHM2
